Relations of Homo sapiens SLCO4A1 in curated interaction databases, through Pathway Commons

SLCO4A1 interacts with ARMC6 (BioGRID) [PMID 33961781]; ATF2 (BIND) [PMID 15546613]; BSND (BioGRID) [PMID 33961781]; CCR4 (IntAct/BioGRID) [PMID 28298427]; CDC42 (BioGRID) [PMID 31871319]; CLEC2D (BioGRID) [PMID 33961781]; CREBBP (BIND) [PMID 15616580]; DDX39A (BioGRID) [PMID 32393512]; E2F1 (BIND) [PMID 10766737, 11799067]; E2F2 (BIND) [PMID 10766737]; E2F3 (BIND) [PMID 10766737]; E2F4 (BIND) [PMID 10766737, 11799067, 15525513, 15782160]; ELP3 (BIND) [PMID 15616580]; ERBB2 (BIND) [PMID 15380516]; GP9 (BioGRID) [PMID 33961781]; GPR25 (IntAct/BioGRID) [PMID 32296183]; H3-3A (BIND) [PMID 15616580]; H3-3B (BIND) [PMID 15616580]; HAX1 (BioGRID) [PMID 33961781]; HRAS (BioGRID) [PMID 30639242]; IFI35 (BIND) [PMID 15380516]; JUN (BIND) [PMID 15546613]; KLK5 (BioGRID) [PMID 33961781]; KLRC1 (BioGRID) [PMID 33961781]; KRAS (BioGRID) [PMID 34079125].
SLCO4A1 interacts with LAMP1 (BioGRID) [PMID 34079125]; LAMP3 (BioGRID) [PMID 34079125]; LGALS12 (BioGRID) [PMID 33961781]; LGALS3 (BioGRID) [PMID 33961781]; LRRN4CL (BioGRID) [PMID 33961781]; MARCKS (BioGRID) [PMID 34079125]; MFSD4A (BioGRID) [PMID 33961781]; NRAS (BioGRID) [PMID 30639242]; POLR2A (BIND) [PMID 15899964]; RAB2A (BioGRID) [PMID 34079125]; RAB35 (BioGRID) [PMID 34079125]; RAB4A (BioGRID) [PMID 34079125]; RAB5C (BioGRID) [PMID 34079125]; RAC1 (BioGRID) [PMID 31871319]; RAC3 (BioGRID) [PMID 31871319]; RBL2 (BIND) [PMID 10766737, 15525513]; RHOA (BioGRID) [PMID 31871319]; RHOB (BioGRID) [PMID 31871319, 34079125]; RHOC (BioGRID) [PMID 31871319]; RHOD (BioGRID) [PMID 31871319]; RHOF (BioGRID) [PMID 31871319]; RHOG (BioGRID) [PMID 31871319]; RHOH (BioGRID) [PMID 31871319]; RHOJ (BioGRID) [PMID 31871319]; SHISAL1 (BioGRID) [PMID 33961781].
SLCO4A1 interacts with SLC2A4 (BioGRID) [PMID 33961781]; SMARCA4 (BIND) [PMID 15616580]; STX7 (BioGRID) [PMID 34079125]; TAF1 (BIND) [PMID 15899964]; TAFAZZIN (BioGRID) [PMID 33961781]; TMEM17 (IntAct/BioGRID) [PMID 26638075]; TOP3B (BioGRID) [PMID 35748872]; XRCC3 (IntAct/BioGRID) [PMID 26496610].